positive regulation of T cell extravasation (GO:2000409)
Mus musculus, miEAA, GO Annotations indirect mature

microRNAs (6):
mmu-miR-324-3p, mmu-miR-26a-5p, mmu-miR-208a-5p, mmu-miR-136-5p, mmu-miR-1941-3p, mmu-miR-223-3p
